GO term: histone pre-mRNA 3'end processing complex
Species: Mus musculus
Database: Gene Ontology annotations
Description: A ribonucleoprotein that binds to specific sites in, and is required for cleavage of, the 3'-end of histone pre-mRNAs. The complex contains the U7 snRNP and additional proteins, including the stem-loop binding protein (SLBP) and the exonuclease 3'hExo/Eri-1.
Identifier: GO:0071204
Synonyms: histone 3'end pre-mRNA complex
Parent terms: is a nuclear protein-containing complex; is a ribonucleoprotein complex
Aspect: cellular component
Evidence codes: IBA biological aspect of ancestor; IDA direct assay

Genes annotated directly (6):
- Slbp (stem-loop binding protein): part of, IDA PMID:19470752; IBA
- Lsm11 (U7 snRNP-specific Sm-like protein LSM11): part of, IDA PMID:19470752
- Snrpb (small nuclear ribonucleoprotein B): part of, IDA PMID:19470752
- Ybx1 (Y box protein 1): part of, IDA PMID:19470752
- Syncrip (synaptotagmin binding, cytoplasmic RNA interacting protein): part of, IDA PMID:19470752
- Eri1 (exoribonuclease 1): part of, IDA PMID:19470752
